Organism: Mus musculus
Source: MSigDB 2026.2.Mm, Mammalian Phenotype Ontology

Members (77):
Agpat2 Angptl3 Anxa1 Asb7 Bax Bfsp1 Brca1 Btg1 Btg2 Cables1 Canx Casr Cbx5 Ccbe1 Cdh5 Chst10 Chst8 Cnga3 Cxcl12 Cxcl17 Cyp11b1 Dcaf15 Dhx58 Dnm2 Dock4
Drd2 Eef2k Efna5 Epha1 Errfi1 Esr1 Fads6 Fam199x Fat3 Fcrla Fshr Ghr Gjb4 Gna15 Igf2r Inha Kremen1 Lgr4 Lhfpl2 Lig4 Loricrin Lrp11 Marchf3 Med1 Mical2
Mir505 Niban1 Nme2 Nphp1 Nr5a2 Panx2 Papolb Pbld2 Pgr Phb2 Ppm1n Ppp4r3b Prdm8 Prss33 Ptpn14 Rpe Shld1 Slc17a8 Slitrk2 Sox4 Spata46 Syngr1 Timp1 Tiparp Tlr4
Vnn3 Zfp644

Set: MP_ENLARGED_UTERUS
increased size of the female muscular organ of gestation
Exact source: MP:0004906
